Organism: Bos taurus
Source: Gene Ontology annotations
Aspect: biological process
Evidence codes: IBA biological aspect of ancestor; IEA electronic annotation

Genes annotated directly (3):
- SLC6A20 (solute carrier family 6 member 20): involved in, IEA
- SLC6A5 (solute carrier family 6 member 5): involved in, IBA; IEA
- SLC6A9 (solute carrier family 6 member 9): involved in, IBA

GO term: glycine import across plasma membrane
The directed movement of glycine from outside of a cell, across the plasma membrane and into the cytosol.
Identifier: GO:1903804
Synonyms: glycine import into cell
Parent terms: is a glycine transport; is a amino acid import across plasma membrane; is a carboxylic acid transmembrane transport
